Renal RXF-393 BTO:0004207 P001567
Homo sapiens, Enrichr library ProteomicsDB 2020

Set type: proteins with high abundance in a cell line or tissue by mass spectrometry
Resource: https://www.proteomicsdb.org/

Genes (357):
MMP14, TCHH, HSPA12A, MARCKS, MPP2, MATN2, THAP2, CALR, MYO1B, TMEM214, SIRPA, EMP3, ESYT2, ROR1, CDCP1, NFATC3, POFUT2, STAT1, ENO1, PPIC, PRDM15, COPB1, COL5A1, TUBB6, PBLD,
LAMP1, RAI14, SNX14, POR, POFUT1, TNRC6C, MANSC1, GLS, TRERF1, CPQ, HK1, PCYOX1, SOD2, EHD2, NUB1, FKBP14, ALCAM, FAAP100, CAPNS1, NRP1, CPNE2, DDX39A, CRYAB, HAT1, CYP4F22,
FSCN1, KPNA3, IRS2, MAP3K7, AP5B1, CD44, ARHGAP1, APMAP, NUCB2, SARS1, NAP1L1, POLI, UBA1, TBC1D8B, CCDC102A, REST, BRMS1L, PDIA5, FANCG, HPCAL1, TAPBP, SUPT6H, FHIP2B, ESYT1, RALB,
PAPSS2, PLOD3, RASA1, ANXA6, PLIN3, P3H4, ENG, PLOD2, SENP6, EHD4, MYO1C, NUDCD1, TRIM16, DPYSL3, PLXNA2, UTS2, RPN1, P3H2, LAMB1, P3H1, KPNB1, RALA, RNASET2, CTNNA2, SIK2,
PTER, TUBB3, PLEK2, GGT1, ASAP1, GPX8, IPO7, SS18L2, WASL, VLDLR, NCAM1, LDHA, ALDH1L2, CBFA2T2, LAMC1, ITGB8, RIC8A, MT2A, OSBPL6, EEF2, PDIA4, KANK2, RNH1, CSE1L, CTNNA1,
CS, C5orf15, PRKCSH, TUBA4A, RND3, LAMA1, PLOD1, ERGIC1, PEDS1, APOL2, UBE3B, SDF4, ZYX, P4HA2, KLC2, PPP2R1A, IL18R1, AGPS, POP1, CYB5R3, COL6A1, CANX, FNDC3B, STEAP3, ANPEP,
ITGA1, HSP90B1, ZBTB2, CALU, P3H3, PDIA6, CASK, CALD1, PGRMC2, RAB32, GPX7, DNM3, MSH5, SREBF2, CDH2, ACTN1, MAN1B1, SPIRE1, TUBB2A, PHF12, FMNL2, CD276, RPP38, UGDH, AXL,
P4HA1, DEGS1, PARVA, ASPDH, SCARB2, NEB, EGFR, NNMT, USP5, SEPTIN11, TGFBI, ADAT1, TBX3, ATP10D, YWHAG, ARMC5, RAB1B, NCKAP1, TGM2, FKBP10, STARD13, IKBIP, TTF2, PXDN, GOLT1B,
FKBP9, B4GALT7, KDM6A, YWHAZ, FOXK1, FRMD8, FBXO11, MCAM, COLGALT1, SENP8, ZBTB25, PDIA3, LATS1, SLC2A1, LNPK, ITGAV, PIK3R6, DNAJC10, LARP6, ERC1, KIF5B, C5, SEPTIN10, LOX, ECE1,
FYCO1, DLG1, BAZ2B, ENO2, PISD, CNN3, ADGRE5, FLNA, AP2A2, SLC1A5, ACTN4, HSPB1, ALDH18A1, CAPN1, CLSTN1, NCSTN, NF1, TRAM2, GPI, TTC31, BCOR, CEP89, NRP2, CRTAP, RCN1,
NDEL1, ENO3, FKBP7, TNRC18, ERAP2, IL6ST, PGK1, AK4, YWHAQ, DPP3, GOLIM4, CPAP, TTC21B, FCER1G, NDRG1, LOXL2, DNM1, ICAM1, EIF3B, ITM2B, PGM1, PDGFRB, USP40, LYST, GTF2IRD1,
PHF21A, COL7A1, SMPD1, H6PD, TUBB, GMPS, LRRC8C, RAB23, DDHD2, MAST2, ITGB1, CERCAM, XRCC5, NCEH1, EVI5, RGL2, THAP4, ATL3, SERPINH1, GDI2, PTPRF, BARD1, CTNNB1, LAMP2, KIFC3,
UBQLN2, CTHRC1, CASZ1, LMTK2, ITGA5, MSN, PON2, BZW2, COL6A2, ALDH1L1, XPOT, SMG1, DNM2, AKR1B1, F3, ERO1A, PVR, CASP8, RYR1, HSPD1, TPM4, GLUD1, WDR81, PKN2, ACOT9,
MICAL2, XRCC6, CAPN2, TAB3, SND1, BCL7C, PDE1C, SRGAP1, L1CAM, IPO13, MOGS, PTGFRN, CKAP4, SMAD3, PIK3C2G, AHDC1, ARHGAP39, CNDP2, FBXL18, OAS3, NCLN, RASSF7, MSRB3, GANAB, EPC1,
CAPG, DAPK3, PDK1, CSPP1, MTRF1, ADAM17, TMX3
